Gene list: small GTPase binding
Species: Homo sapiens
Database: Harmonizome dataset GO Molecular Function Annotations 2025
Description: Interacting selectively and non-covalently with a small monomeric GTPase. (Gene Ontology, GO_0031267)
Link: http://amigo.geneontology.org/amigo/term/GO:0031267
Set type: molecular function
Association: gene-molecular function associations from curated gene annotations
Measurement: association by literature curation

Genes (200):
RABGGTB, NDRG1, GGA2, SORL1, RHOBTB3, REPS1, UNC13B, GCC1, DEPDC5, EXPH5, TBC1D30, EXOC2, DMXL2, GOLGA4, PLCE1, IQGAP2, RNASE3, RIN3, MLPH, ARHGEF2, DVL3, CDC42EP1, DOCK2, RABGGTA, ALS2CL,
RTKN, PPP6R1, ARHGEF16, RIMS1, UNC13D, CDKL5, RNF41, EHD1, C15orf62, ALS2, ODF2, ATP6AP1, PKN1, RAB3GAP1, PEX5L, PLEKHG2, DOCK3, GAPVD1, GIT1, CCDC186, DOCK5, LZTR1, NOXA1, ARHGAP1, PIH1D2,
PKN2, SH3BP4, MYO9B, FGD6, NGFR, USP33, FGD2, USP6NL, CDC42EP3, FGD5, EXOC8, NCKAP1, RABGAP1, LRRK2, ULK1, KCTD13, CYFIP1, MYO5A, GARRE1, WAS, TBC1D21, DOCK7, RGPD8, RAPGEF4, WASF1,
BIRC5, DENND5A, STRN3, RUSC2, DOCK4, RINL, HPS4, LSM2, PLEKHG1, TMEM127, MICALL1, BICD2, CAV1, TNPO3, TBC1D7, RIN2, RAB29, RANGAP1, RNF152, IQGAP1, XPO5, TSC2, SGSM2, KIF3B, MTSS2,
DOCK1, BRK1, RAP1GAP, PEX5, WHAMM, RANBP3, SRGAP2, GGA3, PDE6D, GIT2, RANGRF, HPS6, ARFIP2, FMNL1, RIN1, RAB3GAP2, CDC42EP2, PRICKLE1, MYO5B, MYCBP2, IFT20, RANBP9, RABGAP1L, AKAP13, GGA1,
PARD6A, RIC1, YBX3, RAB34, BICDL1, RHOH, RPTOR, AP1G1, ANKFY1, HACE1, AP3M1, EPS8, SPHK2, MAPKAP1, DENND10, FGD4, GCC2, SGSM1, TRIOBP, VPS9D1, RGPD1, KNTC1, CDC42EP4, NPC1L1, FGD3,
FGD1, AFDN, EVI5, GOLGA8B, RAB11FIP3, SGSM3, BICD1, C9orf72, RCC1, RANBP1, SIKE1, RAB8A, DAPK3, RILPL1, RAPGEF6, DNM1L, TBC1D20, SOD1, EXOC5, RCC2, ABCA1, NOX1, ARHGDIB, ANKRD27, DENND5B,
ABI2, OCRL, BRAF, RAB11FIP4, RILPL2, CDC42EP5, CHML, MPZ, CYRIB, WDR44, CIMAP3, TNFAIP1, ERC1, TRIP11, FLNA, EVI5L, KIF3A, PLEKHG3, XPO4, CIB1, NUTF2, RABGEF1, RANBP2, MYO1E, PICALM
